Organism: Homo sapiens
Source: Probes & Drugs

Targets (5):
- IGF1R (insulin like growth factor 1 receptor): biochemical pActivity 7.18
- MAPK3 (mitogen-activated protein kinase 3): cellular pActivity 11.0
- MAP3K1 (mitogen-activated protein kinase kinase kinase 1): cellular pActivity 8.1
- MAPK1 (mitogen-activated protein kinase 1): cellular pActivity 11.0
- MAP2K1 (mitogen-activated protein kinase kinase 1): biochemical pActivity 8.7; cellular pActivity 8.1

Compound: PD129662
